perforant pathway to dendrate granule cell synapse
Macaca mulatta, Gene Ontology annotations

A neuron to neuron synapse of a pyramidal neuron in the entorhinal cortex onto a granule cell in the dentate gyrus of the hippocampus.

Identifier: GO:0140240
Synonyms: perforant pathway to DG granule cell synapse
Parent terms: is a synapse
Aspect: cellular component
Evidence codes: IEA electronic annotation

Genes annotated directly (1):
- ZDHHC17 (zinc finger DHHC-type palmitoyltransferase 17): is active in, IEA
